Organism: Homo sapiens
Source: Enrichr library Orphanet Augmented 2021
Set type: genes associated with a disease
Resource: http://www.orphadata.org/

Genes (101):
CCDC30, GDAP2, PUS7L, PCDHA4, SPINK9, FRK, SHPRH, POU5F2, ZNF451, ZNF26, ZNF675, FAM228B, AGO3, HNRNPA1P54, ZNF765, ANKRD36, ZNF562, ADAM32, MBD5, PDE6A, AC000367, ASTN2, KIAA1328, ZNF442, ANKRD36B,
NOPCHAP1, WDPCP, MIPOL1, DELEC1, ZNF674, ZNF268, ZNF573, ASB3, KIAA0825, ATAD2B, SLC60A2, TYW5, HTN1, CCDC144BP, TBC1D8B, IQCF3, SMG1P1, ADAMTSL3, ZNF66, ZNF891, AC008072, ZNF611, SLC14A2, ZNF490, EPPIN,
TEX9, KPNA5, EFCAB5, CFAP54, INTS6, ANKRD36C, TBC1D32, CCDC122, CCDC144A, CFAP69, ZNF124, CCDC169, PPP5D1P, MTRFR, THAP6, NPAP1, TRAPPC3L, MAB21L3, EFCAB3, OLA1P3, VPS13B, ERCC6L2, GADL1, BLOC1S6, TMEM182,
LCLAT1, ALG11, SMG1P3, PCDHGA8, LINC02898, REXO1L1P, CLN5, ATP9B, INTU, KIAA2012, ZC3H11D, TIGD1, EYS, KIN, TMEM212, ZNF527, ZNF557, FSIP2, SLC35E3, GALR1, PGM5P2, SPATA6L, RPAP2, FBXO15, AP002962,
AL023806

Gene list: ALG11-CDG ORPHA:280071
